# BIOCARTA_IL4_PATHWAY

Organism: Homo sapiens
Source: MSigDB C2, Enrichment Map gene sets

Genes (8):
IL2RG, GRB2, SHC1, JAK3, IRS1, JAK1, IL4, RPS6KB1
